# interleukin-18 receptor complex

Organism: Mus musculus
Source: Gene Ontology annotations
Aspect: cellular component
Evidence codes: IEA electronic annotation; ISO sequence orthology

A protein complex that binds interleukin-18; comprises an alpha and a beta subunit.

Genes annotated directly (3):
- Il18 (interleukin 18): part of, IEA; ISO
- Il18rap (interleukin 18 receptor accessory protein): part of, IEA; ISO
- Il18r1 (interleukin 18 receptor 1): part of, IEA; ISO

Identifier: GO:0045092
Synonyms: IL-18 receptor complex
Parent terms: is a plasma membrane signaling receptor complex
